# GPR87 IDG GPCR ARCHS4 coexpression

Organism: Homo sapiens
Source: Enrichr library ARCHS4 IDG Coexp
Set type: genes whose expression correlates most with the named gene across public RNA-seq samples
Resource: http://amp.pharm.mssm.edu/archs4

Genes (299):
A2ML1 ABCA12 ADAM15 ADGRF4 AHNAK2 AJUBA ALDH1A3 ALDH3B2 ALOXE3 ALS2CL AMIGO2 AMOTL1 ANXA3 ANXA8 ANXA8L1 AP1M2 AQP3 AREG ARHGEF35 ARHGEF37 ARSI ARTN ATP12A AVPI1 BCAR3
BMAL2 BNC1 C1orf116 C22orf23 CALML3 CAPN1 CAPNS2 CARD18 CAST CAV1 CAV2 CBLC CD109 CD9 CDCP1 CDH1 CDH3 CDSN CERS3 CKMT1A CLCA2 CLDN1 CLTB CNOT12 COL17A1
COL7A1 CPA4 CRYBG1 CRYBG2 CST6 CSTA CTC-518B2.8 CTNND1 CWH43 DLK2 DMKN DSC1 DSC2 DSC3 DSG1 DSG2 DSG3 DSP DUOXA1 DUSP14 DUSP7 EFNB1 EHF EIF4A1 ELMO3
ELOVL1 EMP1 EPGN EPHA2 EPN3 EPS8L1 EPS8L2 ESRP1 ESRP2 EVPL EVPLL EXT2 F11R F3 FAM110C FAT2 FERMT1 FGFBP1 FLNB FOXN1 FSTL3 FXYD3 FZD6 GALNT3 GIPC1
GJB2 GJB3 GJB4 GJB5 GJB6 GLTP GRHL1 GRHL3 HACD2 HAS3 HEPHL1 HES2 HNRNPA1P33 HR IFFO2 IGFL1 IGFL3 IGSF3 IL1A IL20RB IL36RN IRF6 ITGA2 ITGA3 ITGA6
ITGB4 ITGB6 ITPKC ITPR3 IVL JAG2 JUP KCTD11 KLF5 KLK10 KLK5 KLK6 KLK7 KLK8 KRT14 KRT15 KRT16 KRT16P2 KRT16P3 KRT16P6 KRT17 KRT17P2 KRT19 KRT5 KRT6A
KRT6B KRT6C KRT7 KRT75 KRT77 KRT80 KRT81 KRTDAP LAD1 LAMA3 LAMB3 LAMC2 LCE1B LCE1C LGALS7 LGALS7B LIMA1 LIMK2 LIPK LIPM LPAR3 LSR LY6D LY6G6C LYPD3
MAL2 MDFI MET MICALL1 MMP10 MPZL2 MST1R MYO1B MYOF NCCRP1 NDFIP2 NECTIN1 NECTIN4 NET1 NHSL3 NIBAN2 NIPAL4 NLRP10 NTF4 OVOL1 PAX9 PERP PGLYRP3 PGLYRP4 PHLDA3
PI3 PKP1 PKP3 PLA2G2F PLCH2 PLEK2 PLEKHN1 PNLIPRP3 POF1B PPL PPP1R13L PPP4R1 PROM2 PRSS22 PTGES PTGFRN PTHLH PTPRK PYGL RAB25 RAB38 RAET1G RAET1L RAPGEFL1 RARG
RHCG RHOD RHOV RIPK4 RNASE7 RNF39 RPS4XP3 RPTN S100A10 S100A11 S100A14 S100A16 S100A2 SACK1B SACK1C SACK1G SACK1H SBSN SCEL SDC1 SDC4 SDR16C5 SDR9C7 SEC14L2 SEMA3C
SEMA3F SERINC2 SERPINA12 SERPINB13 SERPINB3 SFN SH2D5 SH3RF2 SHC1 SLC10A6 SLC2A9 SLK SLURP1 SOX15 SPINK5 SPINT1 SPINT2 SPRR1A SPRR1B SPRR2D SSH3 ST6GALNAC2 SULT2B1 TACSTD2 TAX1BP3
TBC1D2 TENT5B TFAP2A TGM1 TINAGL1 TMBIM1 TMEM265 TMEM40 TMEM79 TMOD3 TMPRSS11D TMPRSS11E TNFRSF12A TNFRSF21 TNS4 TP63 TRIM16 TRIM29 TUBB6 TUFT1 VGLL1 WFDC5 ZNF185 ZNF750
